Organism: Homo sapiens
Source: ChEA3 tissue library, heart
Content: genes co-expressed with the factor in samples of this tissue

Co-expressed genes (300):
AASDH, SMARCAD1, THAP12, SF3B1, WDR35, CD2AP, ICE1, ZNF518B, SOCS4, ETAA1, DCLRE1A, TNKS, CMTR2, RIMOC1, SMAD5, WDR48, ZMYM1, EXOC5, LRRC40, ZFP62, SRBD1, LRP6, ZBTB6, MAPK8, ATF2,
ZW10, MANEA, TCF12, NBN, WAPL, IREB2, PALS1, SEPTIN10, ZFYVE9, RANBP2, MED23, TOPBP1, POLR2B, PPP4R3A, APAF1, SACM1L, INTS2, BBS10, AGPS, CRNKL1, CCNT2, TPP2, ZBTB34, RBM27, RBAK,
CGGBP1, NUP58, SLC30A6, TNPO1, SAXO6, AHCTF1, ZKSCAN4, SKIL, ZMYM4, WDR5B, TNKS2, TOPORS, VEZT, VPS54, BTBD7, ZNF823, PDS5B, MEX3C, ZNF146, GDI2, IFT88, CDC23, ZFR, ZNF627, U2SURP,
SIKE1, MIB1, SLX4IP, WDR19, FIGNL1, TTC17, DCAF17, CNOT6, MAN1A2, ELMOD2, SELENOI, GEN1, KIAA1143, ZSCAN12, UBTD2, RFX3, WDR75, GXYLT1, PRP4K, MAP3K7, STAG1, SKIC3, ZBTB24, ARID4B, ICE2,
SPIN1, RALGPS2, STYX, ZMYM5, KIAA1586, PRDM10, DPY19L1, DCPH1, PIK3C3, PIK3R4, DHX40, NUDT21, REST, PDZD8, KLHL20, ZNF623, ZBED8L, MIS18BP1, NXT2, KLHL9, TAF2, CEP162, ZNF35, CLTC, PWWP2A,
ADAM10, ZNF12, DDX52, EIF4G2, ZNF616, TRIM5, ZNF180, EPC2, JADE3, OSBPL8, RNGTT, PIBF1, ZDHHC13, ZKSCAN8, TXNDC16, ZNF644, NUFIP2, CAPRIN1, MAGI3, NCBP1, ZNF138, FNBP1L, THUMPD1, SEC24B, CEP290,
AP1AR, ZNF614, ZNF501, TLK1, BCLAF1, RBBP9, PANK3, ZNF606, ZDBF2, PPWD1, TPR, EXOC1, XRCC5, ETNK1, KLHL15, TMED8, ESCO1, ARMCX5, RYK, UTP14C, ADGRL2, MED1, PRPF39, WDCP, CKAP5,
ZNF184, ZNF507, ZNF836, DESI2, TMTC3, MTMR2, ZNF449, IPO8, ZNF84, ZNF510, HS2ST1, ANGEL2, TRIM37, ZNF737, PRR14L, NIPBL, UBXN7, CAMSAP2, GORAB, ARL13B, TMEM184C, RAD54B, JMJD1C, DNAJC13, PURG,
SLC71A1, VMA21, ZNF443, RCOR1, ABHD13, TIA1, HECTD2, MBTD1, SUV39H2, LMBR1, RMI1, FMNL2, NOL8, RAPGEF6, ARL6, MAP2K4, ZDHHC17, RNF170, SNX4, GNAI1, USP1, AP3B1, ARFGEF1, SETD2, RNF111,
TOP2B, HAUS6, LATS1, SPATA7, KMT5B, RASSF8, KIAA0753, PMS1, PRMT3, KCTD3, NSD3, HNRNPR, QSER1, POFUT3, SPRY3, YOD1, PKN2, GPATCH2, VIRMA, MIER3, TP53BP1, NUP153, PHF20, LDAH, MSH3,
SMC6, NAA35, ZNF33A, ZNF749, PAN3, PCGF6, FUBP1, DDX50, GPBP1, CANX, TRMT11, ERI2, CUL2, XPO1, NFYA, ATF6, RPGRIP1L, LIN54, C10orf88, SENP5, GUF1, ZNHIT6, NOC3L, LTN1, ZNF678,
AKAP10, POGLUT3, MTNAP1, AKAP11, CDK13, SUCO, CEP57, BAZ1B, ZNF33B, YTHDC2, ASNSD1, SCAF11, ZNF451, ARHGAP12, RDX, TRNT1, TASOR, LARS1, TTC3, BLOC1S5, S100PBP, CCDC14, PRORP, MSL2, CHD8

Transcription factor: ZBTB33 (zinc finger and BTB domain containing 33)
